GO term: mitochondrial outer membrane
Species: Dictyostelium discoideum
Database: Gene Ontology annotations
Description: The outer, i.e. cytoplasm-facing, lipid bilayer of the mitochondrial envelope.
Identifier: GO:0005741
Synonyms: mitochondrion outer membrane; outer mitochondrial membrane; outer mitochondrion membrane
Parent terms: is a mitochondrial membrane; is a organelle outer membrane
Child terms with annotated genes: outer mitochondrial membrane protein complex (12)
Aspect: cellular component
Evidence codes: IBA biological aspect of ancestor; IDA direct assay; IEA electronic annotation; ISS sequence or structural similarity

Genes annotated directly (6):
- DDB_G0276169 (AAA ATPase domain-containing protein): is active in, IBA | located in, ISS; IEA
- dymB (dynamin B): located in, IDA PMID:21086149
- gemA (Ras-related GTPase): located in, IDA PMID:21131095; IEA; ISS
- kmo (kynurenine 3-hydroxylase): is active in, IBA | located in, ISS
- porA (hypothetical protein): is active in, IDA PMID:1328220; IBA | located in, IEA
- slc44a2 (solute carrier family 44 protein member 2): located in, ISS; IEA

Genes annotated directly: is active in, IBA (10):
DDB_G0267648 DDB_G0270070 DDB_G0280367 DDB_G0281695 tipC vps13A vps13B vps13D vps13E vps13F

Genes annotated directly: located in, IEA (4):
taz, tom40, cyb5r1, tom7

Further genes annotated to more specific terms (9):
- DDB_G0269550 (hypothetical protein)
- DDB_G0274475 (hypothetical protein)
- DDB_G0283573 (hypothetical protein)
- DDB_G0278805 (hypothetical protein)
- DDB_G0278277 (hypothetical protein)
- DDB_G0270412 (hypothetical protein)
- DDB_G0285921 (hypothetical protein)
- DDB_G0276899 (glutathione S-transferase domain-containing protein)
- DDB_G0275389 (hypothetical protein)
